Curated Gene Ontology annotations of one organism
Evidence codes: ISS sequence or structural similarity

outward rectifier potassium channel activity (molecular function, GO:0015271)
- KCNK2 (Potassium channel domain-containing protein): enables, ISS

peptide binding (molecular function, GO:0042277)
- CRIP1 (Cysteine-rich protein 1): enables, ISS

potassium ion leak channel activity (molecular function, GO:0022841)
- KCNK2: enables, ISS

zinc ion binding (molecular function, GO:0008270)
- CRIP1: enables, ISS

cellular response to UV-B (biological process, GO:0071493)
- CRIP1: involved in, ISS

cellular response to antibiotic (biological process, GO:0071236)
- CRIP1: involved in, ISS

intrinsic apoptotic signaling pathway in response to DNA damage (biological process, GO:0008630)
- CRIP1: involved in, ISS

potassium ion transmembrane transport (biological process, GO:0071805)
- KCNK2: involved in, ISS

response to zinc ion (biological process, GO:0010043)
- CRIP1: involved in, ISS

cytoplasm (cellular component, GO:0005737)
- CRIP1: located in, ISS

plasma membrane (cellular component, GO:0005886)
- KCNK2: located in, ISS

Organism: Sus scrofa domesticus
